Organism: Homo sapiens
Source: ChEA3 tissue library, innate immunity
Content: genes co-expressed with the factor in samples of this tissue

Co-expressed genes (300):
GPR63 DIS3 SMIM22 ATP6V1G1P7 ANKRD36BP1 ZBED6 CENPI ZBTB35 NVL TBX4 KRIT1 INPP5B TSSK2 RBM48 EHMT1 ZNF221 CEP57L1 PTPRB ARL17B RP11-383G6.4 GOLGA2P11 CTD-2301A4.3 RP11-835E18.4 NUP133 ZNF559
ANKAR BANK1 RP4-682C21.2 ZC3H12B ABCA11P CLUHP3 ABCC4 ZNF658 RFX5 RAD17P2 ZNF776 CYP4A22 NWD1 MIDEAS CASQ2 RPS12P20 RP11-134E15.2 PABPC1P11 ETF1P2 FNDC9 HMGB1P8 CD27 TM4SF20 OLFML1 RP11-117N2.2
TBCC OR7A19P HNRNPCP7 SDHAF3 LRRC34 SMYD4 PTTG1P1 ACSM2B ZNF239 RP11-100G15.12 RBM27 RNASE10 METTL15 RP11-144C15.1 RP11-343C2.7 PRSS29P NPAP1 RP11-91P24.3 RP13-93L13.2 CEP152 ZNF699 ZNF141 RP11-69L16.5 FCF1P1 KATNBL1P3
RP11-325L12.5 AC130709.1 RP11-277I20.2 RP11-301G19.2 BNIP3P8 ZNF560 RP11-288C17.1 ALB RP11-373N22.4 RESF1 AC011431.1 CHST4 NPM1P11 SSX2 HMGN1P35 RP4-809F18.1 AK4P2 AC013399.3 DDX18P1 SH3TC2 RPS15AP1 RP3-465N24.5 INTS6L USP45 SAMD15
LYPD8 SETDB1 CSRP3 ZNF761 EEF1DP4 RP11-257K9.8 ATF7 CABP1 ACAP1 RPL12P44 PHB1P3 TYW1 RP11-277I20.3 SRSF9P1 STMN1P1 SMG1 ZNF587B RP4-631H13.6 TRNT1 AC233755.1 UGT8 OR7E59P ZNF430 RP11-74C1.2 SACK1C
CHCHD3P3 ABCA10 BUB3 NOXRED1 AC016549.1 SUN3 ARMC10P1 AFP UFL1 CTB-50L17.14 MDM4 ASB16 DPY19L1P1 CALM2P2 ZNF460 IMMP1L SERBP1P3 PTH2R DOCK8-AS1 ASB4 BMP3 RAB40A BMS1P1 GCFC2 OPN1SW
COBLL1 AC079199.2 CENPL THAP6 FAM78B IRAG2 UGT2A1 SEMA4F CCDC73 GRM7 NFX1 TESMIN IKZF3 MOBP RP11-526D8.11 PCDHGA3 TEX13C DEPDC5 MYLK4 SHLD2P3 CFAP299 PFN1P2 ZNF518A STX7 NR2C1
CLEC2D RP11-226E21.4 RP11-823P9.3 ACADL RP11-451F14.1 MRPL30 LURAP1 DDX55 RP11-760D2.13 L1TD1 SCB-64M4.1 RBM12 CTD-3035D6.1 GTF2H2C SPDYE1 SPATA31G1 PTGES3L LINC02898 ALOX12P1 SIMC1 CYP4B1 MYL12BP1 HMCN2 ATAD5 PCNP
TPTE2P2 ZNF415 SAXO6 CCNT2 SMPD4 ZNF227 KCNJ14 CCDC196 ZNF660 PLEKHB1 DR1 ODR4 SEC22A PRIM1 NME9 MYCBP2 MTERF1 SSX2B CTC1 COL20A1 PON1 UBR2 LRP2BP SLC15A2 ATL2
RPS4XP2 RP11-767N6.2 CSTL1 RP11-308D16.2 ZNF780B RP11-29O13.1 PHB1P9 TXLNG PDILT PKD2L2 EDRF1 AC009967.3 WDR75 DNAI7 ABCF2 POLR1HASP INKA1 OR8S1 RP4-701O16.5 LRWD1 BRD3 SHPRH ANKRD23 KLC2 NAA15
INTS14 FDFT1 TPP2 H4C9 RP11-347C12.1 NKRF RNF43 DENND6A GSTCD RP11-484L7.2 APOC4 ZNF551 AC007326.1 CEP192 OR51E2 AKAP19 RANBP10 MPHOSPH9 RLIG1 CDKAL1 KCNJ12 MYB FGF22 C1orf210 ZRSR2P1
SUZ12 RP1-308E4.1 CEP295 PDXDC2P TIGD1 RP11-208P4.1 DNAAF10 RPL13AP20 NUP43 TSGA13 RP11-295H24.3 AC007040.11 FUT5 AC003006.7 TYW5 CNOT4 GTF2H3 GFI1 RICTOR RP11-383F6.1 CTCFL TRMT6 NGLY1 DBIL5P2 GEN1

Transcription factor: ZNF280C (zinc finger protein 280C)
